Compound: dl-O-Phosphoserine
Species: Homo sapiens
Database: DSigDB
Evidence: text mining of abstracts

Genes named with it (10):
- YWHAG (tyrosine 3-monooxygenase/tryptophan 5-monooxygenase activation protein gamma): PMID 21933426, 21884813, 21983031, 21469132, 21554249, 23906346
- AURKB (aurora kinase B): PMID 21787419, 24587195, 20404152, 23163895, 22452640, 21400585
- MAPK3 (mitogen-activated protein kinase 3): PMID 23026047, 20615195, 23115187, 23115187, 24308939
- ATP8A2 (ATPase phospholipid transporting 8A2): PMID 19915022, 23867523, 22665310, 20696494, 22332041
- EPHB2 (EPH receptor B2): PMID 21868676, 22268811, 20347885, 23564461, 23115187, 22761768
- CXXC1 (CXXC finger protein 1): PMID 21597272, 22440242, 20833721, 20833721, 23889968
- PPP1R2 (protein phosphatase 1 regulatory inhibitor subunit 2): PMID 23190643, 19915022, 24531476, 21400585, 23838530
- MSMB (microseminoprotein beta): PMID 22337887, 23239422, 19921396, 23728795, 22982858, 24646179
- ACP1 (acid phosphatase 1): PMID 24587195, 23190643, 24206177, 23838530, 23145819, 23145819
- DUSP8 (dual specificity phosphatase 8): PMID 23190643, 24531476, 24206177, 24308939, 24308939, 24308939
